Organism: Homo sapiens
Source: ChEA3 tissue library, circulatory
Content: genes co-expressed with the factor in samples of this tissue

Co-expressed genes (300):
TCAF1, COL5A2, GOPC, HLTF, IFT70A, SMARCA1, USO1, PTPN13, ATRN, STXBP5, LMAN1, XPOT, DDR2, CPD, BIVM-ERCC5, TP53BP1, COPB2, TMEM263, LRP11, SPIN3, ZSCAN23, DYNC2H1, FBN1, ARHGEF25, TRAPPC11,
TTC3, UGGT2, MME, PANX1, FKBP9, FAM114A1, AC090094.1, FAP, SEL1L, CCPG1, B3GNT9, GLG1, HEPH, KIRREL1, ANKIB1, SIX4, SLC39A6, VPS41, RNF20, P4HA1, TRPA1, SLC30A5, HDLBP, NUDT12, FAT1,
USP32, ATMIN, TIGD2, TPST1, SCARB2, UTP14C, FSTL1, LPAR1, JRKL, USP40, YPEL4, SLC2A10, CDH11, PRKCI, EPRS1, ZNF221, DNAI3, SEC23A, ZNF322, COG6, FZD7, DPP4, PIGCP1, ACO1, ANKRA2,
SEC31A, SHC3, ADAM9, SCRN3, CEP120, KLHL5, URI1, ATP2C1, ADD3, ZSCAN26, SV2A, WIPI1, CALU, LAMC1, ITFG1, LRRC17, EIF4G3, GPC6, MRC2, AC026348.1, HEATR5A, IFT74, ARHGAP35, PRICKLE2, BNC2,
EDIL3, ZNF616, MSH3, BBS9, PDGFRA, IFT80, DSE, C14orf132, ROBO1, SLC9D1, COL6A3, AC007192.4, MAGED4, ADAMTS3, EMILIN1, TWSG1, ADAMTS6, PCYOX1, ZFYVE9, MAP3K7, TBC1D2B, ZNF132, C1S, BBS12, OLFML3,
LNX1, SLC9A7, AZI2, TRIM37, RPS6KC1, PTGFR, ZNF155, DDX50, RYK, IFT70B, EID1, YAP1, GOLGA5, XPC, STAT2, COL3A1, UST, TMEM117, MCU, MMP2, SKIC3, BPNT2, TBC1D14, FIBIN, EIF2AK4,
RAB3GAP1, SNX19, APPL2, IMPACT, SNX33, GFPT1, NT5DC1, RAB27B, CTSO, FRMD6, SUCO, CA12, PAPPA2, B4GAT1, FKTN, CCDC136, MAP1A, AP4E1, PTGS1, ATP10D, PGM3, GLRB, CTC-471F3.5, TNS3, MAN1A2,
FGF7, TOMM70, GALNT5, CHD6, SEMA3C, RBFOX2, LRP6, ZNF491, RGPD8, ARL1, BTAF1, ARHGEF40, MINAR1, RAB23, LACC1, PTK7, TM9SF2, PTGFRN, BBS7, FSBP, GXYLT2, BDNF, NPR3, PPFIA1, HS2ST1,
LIMA1, FGF2, L3HYPDH, RP11-170N16.2, IBTK, MAN1A1, ZNF112, ZMYND11, EXT1, RP11-81B10.2, PDXDC1, MORF4L1P7, DPYSL3, MYO1B, GLT8D1, COL1A2, HHIPL1, GLS, CCDC80, ARMCX3, WWC2, MIA3, TTC8, C6orf120, SLC30A9,
ADH5, HMCN1, GPX8, HSD11B1, ABCA1, ETAA1, PPP1R3C, LRP1, TRPC1, AL109923.1, PPFIBP2, TBL2, ZNF343, STEAP2, RP11-65B7.2, IGIP, GLT8D2, MAGED4B, ATP7B, SALL2, CDK14, DHX40, IFNWP19, CCL11, PRKAA1,
SNX18, ADGRB2, ARFIP1, ACAD11, FAM168A, FST, TTC23, EFR3A, COL12A1, PARD3, VCAN, SYNC, PLOD2, NR3C1, C1RL, PCDHGB5, FKBP10, ANKMY2, SERPINH1, SLC22A17, CALHM5, PSD3, CUL7, FERMT2, ZNF248,
PTPN11, SNX25, PJA1, ZNF148, TRIM32, IL33, TMED10, HPS3, RPGRIP1L, MTCL1, TRO, GPR176, TBC1D23, ARAP1, CFH, MSANTD4, RP11-611O2.3, TMTC2, P4HA2, ENTPD7, PRKD1, HEPHL1, MAP4K3, IFNE, LGR4

Transcription factor: DZIP1 (DAZ interacting zinc finger protein 1)
